Organism: Arabidopsis thaliana
Source: Gene Ontology annotations
Aspect: biological process
Evidence codes: IBA biological aspect of ancestor; IEA electronic annotation; IMP mutant phenotype

Genes annotated directly (3):
- delta-ADR (delta-adaptin): acts upstream of or within, IMP PMID:21670741
- GRV2 (DNAJ heat shock N-terminal domain-containing protein): acts upstream of or within, IMP PMID:17259264 | involved in, IEA
- SKD1 (AAA-type ATPase family protein): acts upstream of or within, IMP PMID:17468262

Genes annotated directly: involved in, IBA (5):
AT1G12470, UBP10, UBP11, UBP9, VPS11

Further genes annotated to more specific terms (6):
SNF7.1 VPS24.1 VPS20.2 AT1G20110 AT1G15130 VPS2.1

GO term: endosome organization
A process that is carried out at the cellular level which results in the assembly, arrangement of constituent parts, or disassembly of endosomes.
Identifier: GO:0007032
Synonyms: endosome organisation
Parent terms: is a vesicle organization; part of endomembrane system organization
Child terms with annotated genes: multivesicular body organization (2); intralumenal vesicle formation (5)
